Gene list: iris
Species: Homo sapiens
Database: Harmonizome dataset GAD Gene-Disease Associations
Description: The circular pigmented membrane behind the cornea, perforated by the pupil; the most anterior portion of the vascular tunic of the eye, it is made up of a flat bar of circular muscular fibers surrounding the pupil, a thin layer of smooth muscle fibers by which the pupil is dilated, thus regulating the amount of light entering the eye, and posteriorly two layers of pigmented epithelial cells. (BRENDA Tissue and Enzyme Source Ontology, BTO_0000653)
Set type: disease
Association: gene-disease associations curated from genetic association studies
Measurement: genetic association by data aggregation from genome-wide association and other genetic association studies

Genes (3):
IFT54, SEMA3A, HERC1
